mmu-miR-138-2-3p
Mus musculus, DIANA-TarBase v9

Targets supported by HITS-CLIP (5):
Osgin2, Sav1, Dusp4, Chd7, Cemip
